ZNF479 (zinc finger protein 479)
Homo sapiens, ChEA3, GTEx co-expression library

Content: the 300 genes whose expression follows the factor's most closely across GTEx samples

Co-expressed genes (300):
LINC01095, PACRG-AS2, CSMD2-AS1, SPATA31D3, LRRC74A, OR2H1, LYZL4, SPATA19, SPACA1, PRSS54, TMCO2, CHCT1, CALR3, EFCAB6, GARIN1B, TBATA, TEX55, DAB1-AS1, LINC01471, RNF148, FNDC11, KLHL10, SRRM5, SMG7-AS1, SPATA31D1,
KIF2B, NT5C1B, ADAM29, ERICH2, TXNDC2, CCDC116, CCDC54, SPACA7, FAM217A, CCDC196, CCDC185, LYZL2, ODF2, CIBAR1P2, ACRV1, FBXO24, SMKR1, DDI1, SPACA4, LINC00454, SUN3, ZC3H11D, ACTL7B, LINC00906, ROPN1,
SOX30, FAM186B, SPPL2C, ERICH6, DEUP1, FANCD2OS, BOD1L2, CFAP97D1, IZUMO2, TEX46, FAM221B, PDCL2, SCP2D1, NUTM1, CCER1, ROPN1B, PFN4, UBL4B, RNF133, LINC03156, LINC00927, PAPOLB, BPIFA3, PHACTR2-AS1, CPA5,
TRIM36, RFPL3S, RGSL1, GAPDHS, PHF7, TPPP2, EQTN, CCDC87, SUN5, PGK2, IRGC, TBC1D28, TSACC, LINC01491, CIMIP4, SPATA31F1, LINC01609, DRICH1, CCDC182, LINC01304, SPZ1, SORCS3-AS1, BTG4, TEKT3, ACRBP,
C12orf42, MARCHF10, RGPD4-DT, AKAP3, IGSF11-AS1, H1-7, LRRC18, SAXO1, TEX35, MAEL, LEMD1, ACTRT3, CCDC27, PLCE1-AS2, LINC01744, UBQLN3, GTSF1, TCP11, SSMEM1, HMGB4, ZNF32-AS3, DSCR8, ZFAND4, SPACA3, SPATA4,
MROH2B, SPATA31G1, TEX50, LINC00658, GABRG3-AS1, LINC00616, CABYR, CDIPTOSP, LYZL1, HDGFL1, CEP295NL, GARIN5A, TTLL13, PWRN2, GARIN5B, DNAJC5B, FTMT, TEX53, LINC02901, C16orf90, TPD52L3, LINC01525, GK2, MISFA, SPMAP2,
IQCF2, DNAJB8-AS1, CNBD2, ACTRT2, CCIN, CASC16, IQCF1, TULP2, KDM4D, SPATA42, TTLL2, CCDC158, DDX20, MEX3C, IQCF3, YBX2, MIR663AHG, LCA5L, TTC29, C11orf65, TMCO5A, LINC00710, DYNLRB2, SPATA3-AS1, FAM230I,
TMEM239, PROCA1, SLFNL1, CAGE1, RGS22, TSGA13, MLF1, DNAJB8, SPATA31D5P, CCT8L2, TTC23L, LINC00347, PDHA2, AGBL5, PLCZ1, SPATA31J1, TTLL8, CFAP184, TMEM270, ABHD1, TEX56P, GALNTL5, LINC00642, SPMIP5, LEF1-AS1,
GARIN3, TTLL10, CATSPERT, GSG1, SPATA32, CCDC136, LINC00635, TBC1D21, WBP2NL, ACTL7A, RNASE11, PRSS37, UBE2U, TSPAN16, GOLGA2P9, SPEM1, CCDC89, LRRC27, CMTM2, TMEM210, LINC01191, PIH1D2, RNF32, PABPC3, DSCR9,
RNF151, TEX38, TSSK1B, CST8, C9orf43, PRMT5-AS1, LARGE-AS1, CLPB, ACTL9, MS4A6E, FSCN3, CBY2, ZNRF4, CIMIP2A, OAZ3, FNDC8, CATSPERZ, FAM187B, ACSBG2, C10orf62, CRISP2, BRDT, GTSF1L, C9orf153, RPL10L,
MCHR2-AS1, VWA3B, LINC02583, MARCHF11, C16orf96, CCDC83, LRRC36, C20orf141, ROPN1L, SMCP, TSGA10, CAPZA3, SPATA12, SPATA17, SPATA3, AXDND1, BANF2, SPATA16, ZPBP, FBXO39, ODF1, RSPH6A, CST13P, DRC10, DRC5,
PRKACG, PRSS55, SPATA31F3, LINC02241, PPM1G, ISG20L2, SPMIP4, HSF2BP, C1orf56, ASB17, LINC02112, KCNU1, SPATS1, RBMXL2, TSBP1, HSF5, LINC01723, SPA17, MEX3B, ACR, IQUB, TEX51, ATP1A4, ADAM32, SLC9B1
